Organism: Homo sapiens
Source: miEAA, miRTarBase mature

microRNAs (2):
hsa-miR-26b-5p, hsa-miR-335-5p

microRNA set: CXCR1
